Organism: Homo sapiens
Source: Human Phenotype Ontology gene annotations

Genes with this phenotype in their diseases (1):
- TSHR (thyroid stimulating hormone receptor): Familial gestational hyperthyroidism (ORPHA:99819, obligate); Familial hyperthyroidism due to mutations in TSH receptor (ORPHA:424, obligate)

Phenotype: Activating thyroid-stimulating hormone receptor defect
Gain-of-function thyroid-stimulating hormone receptor (TSHR) defect.
Identifier: HP:0011790
Synonyms: Activating TSHR defect
Parent terms: is a Impaired sensitivity to thyroid stimulating hormone
